microRNA set: GO0005635 nuclear envelope
Species: Homo sapiens
Database: miEAA, miRWalk GO mature

microRNAs (140):
- hsa-let-7a-5p
- hsa-let-7b-5p
- hsa-let-7c-5p
- hsa-let-7d-5p
- hsa-let-7e-5p
- hsa-miR-1-3p
- hsa-miR-100-5p
- hsa-miR-101-3p
- hsa-miR-103a-3p
- hsa-miR-106b-3p
- hsa-miR-106b-5p
- hsa-miR-10a-5p
- hsa-miR-1180-3p
- hsa-miR-122-5p
- hsa-miR-1224-5p
- hsa-miR-1225-3p
- hsa-miR-1226-3p
- hsa-miR-1229-3p
- hsa-miR-1236-3p
- hsa-miR-124-3p
- hsa-miR-125a-3p
- hsa-miR-125a-5p
- hsa-miR-125b-5p
- hsa-miR-1260b
- hsa-miR-128-3p
- hsa-miR-1296-5p
- hsa-miR-1301-3p
- hsa-miR-130b-3p
- hsa-miR-132-3p
- hsa-miR-133a-3p
- hsa-miR-133b
- hsa-miR-135a-5p
- hsa-miR-138-5p
- hsa-miR-145-5p
- hsa-miR-146a-5p
- hsa-miR-146b-5p
- hsa-miR-148a-3p
- hsa-miR-148b-3p
- hsa-miR-149-5p
- hsa-miR-155-5p
- hsa-miR-15b-5p
- hsa-miR-16-5p
- hsa-miR-17-3p
- hsa-miR-181a-5p
- hsa-miR-181b-5p
- hsa-miR-181c-5p
- hsa-miR-182-5p
- hsa-miR-183-3p
- hsa-miR-183-5p
- hsa-miR-185-5p
- hsa-miR-186-5p
- hsa-miR-18a-3p
- hsa-miR-18a-5p
- hsa-miR-191-5p
- hsa-miR-1914-5p
- hsa-miR-192-5p
- hsa-miR-193b-3p
- hsa-miR-196a-5p
- hsa-miR-196b-5p
- hsa-miR-197-3p
- hsa-miR-199a-5p
- hsa-miR-19a-3p
- hsa-miR-19b-3p
- hsa-miR-205-5p
- hsa-miR-20a-5p
- hsa-miR-21-5p
- hsa-miR-210-3p
- hsa-miR-215-5p
- hsa-miR-216a-5p
- hsa-miR-217-5p
- hsa-miR-218-5p
- hsa-miR-221-3p
- hsa-miR-222-3p
- hsa-miR-223-3p
- hsa-miR-23b-3p
- hsa-miR-24-3p
- hsa-miR-25-3p
- hsa-miR-26a-5p
- hsa-miR-26b-5p
- hsa-miR-27a-3p
- hsa-miR-28-3p
- hsa-miR-28-5p
- hsa-miR-296-3p
- hsa-miR-30a-3p
- hsa-miR-30a-5p
- hsa-miR-30b-5p
- hsa-miR-30c-5p
- hsa-miR-30e-5p
- hsa-miR-31-3p
- hsa-miR-31-5p
- hsa-miR-32-5p
- hsa-miR-320a-3p
- hsa-miR-320c
- hsa-miR-324-3p
- hsa-miR-324-5p
- hsa-miR-328-3p
- hsa-miR-331-3p
- hsa-miR-335-5p
- hsa-miR-339-5p
- hsa-miR-33a-5p
- hsa-miR-340-5p
- hsa-miR-34a-5p
- hsa-miR-361-5p
- hsa-miR-373-3p
- hsa-miR-375-3p
- hsa-miR-378a-3p
- hsa-miR-378a-5p
- hsa-miR-421
- hsa-miR-423-3p
- hsa-miR-423-5p
- hsa-miR-424-5p
- hsa-miR-449a
- hsa-miR-449b-5p
- hsa-miR-454-5p
- hsa-miR-484
- hsa-miR-503-5p
- hsa-miR-505-3p
- hsa-miR-550a-5p
- hsa-miR-615-3p
- hsa-miR-652-3p
- hsa-miR-7-5p
- hsa-miR-708-5p
- hsa-miR-744-5p
- hsa-miR-760
- hsa-miR-766-3p
- hsa-miR-769-3p
- hsa-miR-874-3p
- hsa-miR-877-3p
- hsa-miR-877-5p
- hsa-miR-9-5p
- hsa-miR-92a-3p
- hsa-miR-92b-3p
- hsa-miR-93-3p
- hsa-miR-93-5p
- hsa-miR-935
- hsa-miR-940
- hsa-miR-96-5p
- hsa-miR-98-5p
- hsa-miR-99a-5p
- hsa-miR-99b-3p
